# chemical compound accumulation: increased (hexadecanoic acid)

Organism: Saccharomyces cerevisiae S288C
Source: Saccharomyces Genome Database phenotype annotations

Genes whose perturbation gives this phenotype (1):
- BRR6 (Brr6p): conditional, classical genetics, reduced temperature (16°C) PMID:26432634

Parent terms: is a chemical compound accumulation: increased
